Organism: Sus scrofa
Source: Gene Ontology annotations
Aspect: biological process
Evidence codes: IEA electronic annotation

Genes annotated directly (1):
- RIPK3 (receptor interacting serine/threonine kinase 3): involved in, IEA

GO term: regulation of CD8-positive, alpha-beta cytotoxic T cell extravasation
Any process that modulates the frequency, rate or extent of CD8-positive, alpha-beta cytotoxic T cell extravasation.
Identifier: GO:2000452
Parent terms: is a regulation of CD8-positive, alpha-beta T cell extravasation
Regulates: regulates CD8-positive, alpha-beta cytotoxic T cell extravasation
